Organism: Homo sapiens
Source: Enrichr library BioPlex 2017
Set type: proteins that physically interact with the named protein or belong to its complex
Resource: http://bioplex.hms.harvard.edu/

Genes (22):
TCAF2 HRAS BIRC2 SCAMP1 CD59 FAM241A COQ8B CTNNA2 TTYH3 GOLGA5 SLC19A2 TRAF2 TMEM67 C1GALT1 CD70 SLC25A51 GNB2 CRELD1 SEMG1 ADCY9 ATP2B3 SEMG2

Set: CD27
